HECTD4 (Homo sapiens): relations recorded in curated interaction databases

HECTD4 interacts with AR (BioGRID) [PMID 32814769]; CEP192 (IntAct) [PMID 35709258]; CSNK1G2 (IntAct/BioGRID) [PMID 32707033]; ESR2 (BioGRID) [PMID 29509190]; GRIA3 (IntAct/BioGRID) [PMID 28514442, 33961781]; GRIN2B (BioGRID) [PMID 36527595]; H2BC20P (IntAct/BioGRID) [PMID 30021884]; HNRNPL (BioGRID) [PMID 28611215]; IGF2BP3 (BioGRID) [PMID 35031058]; INCENP (IntAct/BioGRID) [PMID 30021884]; KIF20A (BioGRID) [PMID 31586073]; LGALS3BP (IntAct/BioGRID) [PMID 28514442, 33961781]; MAGEA4 (BioGRID) [PMID 33961781]; MALT1 (BioGRID) [PMID 36527595]; MYC (BioGRID) [PMID 35013218]; RABEP2 (BioGRID) [PMID 33961781]; SIRT6 (BioGRID) [PMID 34244565]; SLFN11 (BioGRID) [PMID 33536335]; SMAD4 (BioGRID) [PMID 31932471]; TOP3B (BioGRID) [PMID 35748872]; TRIM25 (BioGRID) [PMID 29117863]; UBE2D2 (BioGRID) [PMID 29643511]; UBE2L3 (BioGRID) [PMID 29643511]; UNC119 (IntAct/BioGRID) [PMID 28514442, 33961781]; VAMP4 (IntAct/BioGRID) [PMID 28514442, 33961781].
HECTD4 interacts with VIRMA (BioGRID) [PMID 29507755]; YWHAB (IntAct/BioGRID) [PMID 28514442, 33961781]; YWHAG (IntAct/BioGRID) [PMID 28514442, 33961781]; YWHAH (IntAct/BioGRID) [PMID 28514442, 33961781]; YWHAQ (IntAct/BioGRID) [PMID 28514442, 33961781]; YWHAZ (IntAct/BioGRID) [PMID 15161933, 28514442, 33961781].